Organism: Homo sapiens
Source: Harmonizome dataset GO Biological Process Annotations 2023
Set type: biological process
Association: gene-biological process associations from curated gene annotations
Measurement: association by literature curation

Genes (19):
DHX58, BIRC2, BIRC3, USP17L2, PUM2, ANKRD17, RNF125, NPLOC4, USP15, GPATCH3, SEC14L1, UFD1, C1QBP, TRIM15, NOP53, ZCCHC3, OASL, DDX60, PUM1

Gene set: regulation of RIG-I signaling pathway
Any process that modulates the frequency, rate or extent of the series of molecular signals generated as a consequence of the cytoplasmic pattern recognition receptor (PRR) RIG-1 (also known as DDX58) binding to viral RNA. (Gene Ontology, GO_0039535)
Link: http://amigo.geneontology.org/amigo/term/GO_0039535
